# signal recognition particle, endoplasmic reticulum targeting (GO:0005786)

Organism: Homo sapiens
Source: miEAA, GO Annotations indirect mature

microRNAs (130):
hsa-miR-186-5p, hsa-miR-423-5p, hsa-miR-6729-5p, hsa-miR-10b-5p, hsa-miR-4493, hsa-miR-548c-3p, hsa-miR-4657, hsa-miR-4743-3p, hsa-miR-4652-3p, hsa-miR-6736-3p, hsa-miR-320a-3p, hsa-miR-3686, hsa-miR-548z, hsa-miR-3161, hsa-miR-10a-5p, hsa-miR-124-3p, hsa-miR-103b, hsa-miR-26b-5p, hsa-miR-4421, hsa-miR-6732-3p, hsa-miR-5683, hsa-miR-320b, hsa-miR-7977, hsa-miR-6833-5p, hsa-miR-891a-3p,
hsa-miR-409-3p, hsa-miR-1321, hsa-miR-3133, hsa-miR-3910, hsa-miR-6124, hsa-miR-196a-5p, hsa-miR-548as-3p, hsa-miR-6083, hsa-miR-6895-3p, hsa-miR-6076, hsa-miR-548d-3p, hsa-miR-3912-3p, hsa-miR-593-3p, hsa-miR-656-3p, hsa-miR-548ac, hsa-miR-3140-5p, hsa-miR-6797-3p, hsa-miR-514a-3p, hsa-miR-665, hsa-miR-6856-3p, hsa-miR-5011-5p, hsa-miR-1253, hsa-miR-4439, hsa-miR-3162-5p, hsa-miR-548bb-3p,
hsa-miR-4318, hsa-miR-4660, hsa-miR-6847-3p, hsa-miR-3668, hsa-miR-129-1-3p, hsa-miR-451b, hsa-miR-4284, hsa-miR-7114-5p, hsa-miR-888-3p, hsa-miR-5699-3p, hsa-miR-4767, hsa-miR-3148, hsa-miR-513c-5p, hsa-miR-4739, hsa-miR-196b-5p, hsa-miR-1-3p, hsa-miR-221-3p, hsa-miR-564, hsa-miR-6514-3p, hsa-miR-92b-3p, hsa-miR-5589-3p, hsa-miR-6516-3p, hsa-miR-4756-5p, hsa-miR-548h-3p, hsa-miR-190a-3p,
hsa-miR-943, hsa-miR-5196-5p, hsa-miR-18a-3p, hsa-miR-383-3p, hsa-miR-5580-3p, hsa-miR-3651, hsa-miR-4802-3p, hsa-miR-6779-3p, hsa-miR-5093, hsa-miR-4491, hsa-miR-3688-3p, hsa-miR-365a-3p, hsa-miR-502-5p, hsa-miR-5571-3p, hsa-miR-6760-5p, hsa-miR-646, hsa-miR-129-2-3p, hsa-miR-4684-5p, hsa-miR-4747-5p, hsa-miR-24-3p, hsa-miR-4649-5p, hsa-miR-3714, hsa-miR-421, hsa-miR-212-5p, hsa-miR-4778-3p,
hsa-miR-877-3p, hsa-miR-514b-3p, hsa-miR-5583-5p, hsa-miR-16-5p, hsa-miR-6811-3p, hsa-miR-1229-3p, hsa-miR-514b-5p, hsa-miR-3924, hsa-miR-214-5p, hsa-miR-339-5p, hsa-miR-4267, hsa-miR-3129-3p, hsa-miR-506-3p, hsa-miR-651-3p, hsa-miR-548an, hsa-miR-6828-5p, hsa-miR-4687-5p, hsa-miR-7852-3p, hsa-miR-330-3p, hsa-miR-3136-5p, hsa-miR-6818-3p, hsa-miR-1277-5p, hsa-miR-3190-3p, hsa-miR-6715b-3p, hsa-miR-33b-5p,
hsa-miR-4422, hsa-miR-4645-3p, hsa-miR-410-3p, hsa-miR-205-3p, hsa-miR-3189-3p
